Organism: Homo sapiens
Source: Rat Genome Database disease ontology annotations
Evidence codes: IAGP association of genotype and phenotype

Genes annotated directly (1):
- AMOTL1 (angiomotin like 1): IAGP from ClinVar; IAGP from OMIM; IAGP from ClinVar PMID:25741868; 1 more

Disease: craniofaciocardiohepatic syndrome
A syndrome characterized by orofacial clefting, congenital heart disease, tall stature with variable dysmorphic features, gastrointestinal involvement, and developmental delay that has material basis in heterozygous mutation in the AMOTL1 gene on chromosome 11q21.
Identifier: DOID:0070791
Synonyms: CFCHS
Parent terms: is a orofacial cleft; is a autosomal dominant disease; is a congenital heart disease; is a liver disease
